Organism: Homo sapiens
Source: GenCC gene-disease validity submissions

Genes (1):
- DAAM2 (dishevelled associated activator of morphogenesis 2): limited (autosomal recessive, ClinGen) PMID:33232676 PMID:36646731

Disease: idiopathic multidrug-resistant nephrotic syndrome
Identifier: MONDO:0035459
